Organism: Homo sapiens
Source: Harmonizome dataset HPO Gene-Disease Associations
Set type: phenotype
Association: gene-phenotype associations by mapping disease genes to disease phenotypes
Measurement: association by data aggregation

Genes (7):
MRE11, GRM1, NPHP1, GBA1, SPTBN2, DNAJC6, APTX

Gene set: hypometric saccades
Saccadic undershoot, i.e., a saccadic eye movement that has less than the magnitude that would be required to gain fixation of the object. (Human Phenotype Ontology, HP_0000571)
Link: http://compbio.charite.de/hpoweb/showterm?id=HP:0000571
